ENOX2 (Homo sapiens): relations recorded in MSigDB transcription factor motif sets

ENOX2 has its expression controlled by AR; ELK1; HNF4A; LEF1; MAZ; NR3C1; POU3F2; STAT1; TCF3.